# SNU886 LIVER

Organism: Homo sapiens
Source: Enrichr library Cancer Cell Line Encyclopedia
Set type: genes highly expressed in a cancer cell line relative to other lines
Resource: https://portals.broadinstitute.org/ccle/home

Genes (82):
- DMWD (DM1 locus, WD repeat containing)
- LOC100507221 (uncharacterized LOC100507221)
- PLCXD3 (phosphatidylinositol specific phospholipase C X domain containing 3)
- CNNM1 (cyclin and CBS domain divalent metal cation transport mediator 1)
- GRIN2A (glutamate ionotropic receptor NMDA type subunit 2A)
- LOC283050
- RBP4 (retinol binding protein 4)
- AP2A1 (adaptor related protein complex 2 subunit alpha 1)
- PDE1A (phosphodiesterase 1A)
- LRRC7 (leucine rich repeat containing 7)
- ALB (albumin)
- RARRES2 (retinoic acid receptor responder 2)
- AMBP (alpha-1-microglobulin/bikunin precursor)
- TM4SF4 (transmembrane 4 L six family member 4)
- HPGD (15-hydroxyprostaglandin dehydrogenase)
- LINC01561 (long independently transcribed non-coding RNA 1561)
- WNT10B (Wnt family member 10B)
- F2 (coagulation factor II, thrombin)
- IP6K3 (inositol hexakisphosphate kinase 3)
- KRTAP1-1 (keratin associated protein 1-1)
- ANXA10 (annexin A10)
- RASD2 (RASD family member 2)
- DRD1 (dopamine receptor D1)
- TDO2 (tryptophan 2,3-dioxygenase)
- MSC (musculin)
- NR1H4 (nuclear receptor subfamily 1 group H member 4)
- C2 (complement C2)
- DDA1 (DET1 and DDB1 associated 1)
- SULT1C2 (sulfotransferase family 1C member 2)
- PHF7 (PHD finger protein 7)
- FGF5 (fibroblast growth factor 5)
- SMIM11 (small integral membrane protein 11)
- GLDN (gliomedin)
- PTGFR (prostaglandin F receptor)
- KLHL4 (kelch like family member 4)
- S100A3 (S100 calcium binding protein A3)
- CHST3 (carbohydrate sulfotransferase 3)
- IL11 (interleukin 11)
- SPON2 (spondin 2)
- HABP2 (hyaluronan binding protein 2)
- TMEM37 (transmembrane protein 37)
- LOC201477
- SCN1B (sodium voltage-gated channel beta subunit 1)
- SLC22A3 (solute carrier family 22 member 3)
- RASL11A (RAS like family 11 member A)
- APOE (apolipoprotein E)
- ARHGAP28 (Rho GTPase activating protein 28)
- IGHMBP2 (immunoglobulin mu DNA binding protein 2)
- PROC (protein C, inactivator of coagulation factors Va and VIIIa)
- PLA1A (phospholipase A1 member A)
- CLDN2 (claudin 2)
- LBP (lipopolysaccharide binding protein)
- GLB1L (galactosidase beta 1 like)
- IFITM10 (interferon induced transmembrane protein 10)
- RRAD (RRAD, Ras related glycolysis inhibitor and calcium channel regulator)
- KRT20 (keratin 20)
- UGT2B4 (UDP glucuronosyltransferase family 2 member B4)
- LOC100131434
- CCDC27 (coiled-coil domain containing 27)
- L1CAM (L1 cell adhesion molecule)
- SLC2A2 (solute carrier family 2 member 2)
- FOXS1 (forkhead box S1)
- MYRF (myelin regulatory factor)
- ALPK3 (alpha kinase 3)
- PIEZO2 (piezo type mechanosensitive ion channel component 2)
- FMO3 (flavin containing dimethylaniline monoxygenase 3)
- VWA1 (von Willebrand factor A domain containing 1)
- BHMT2 (betaine--homocysteine S-methyltransferase 2)
- MALRD1 (MAM and LDL receptor class A domain containing 1)
- MRPL21 (mitochondrial ribosomal protein L21)
- LTO1 (LTO1 maturation factor of ABCE1)
- PLPP4 (phospholipid phosphatase 4)
- SLC25A18 (solute carrier family 25 member 18)
- ARSI (arylsulfatase family member I)
- CPT1A (carnitine palmitoyltransferase 1A)
- NRK (Nik related kinase)
- GPAM (glycerol-3-phosphate acyltransferase, mitochondrial)
- BIRC7 (baculoviral IAP repeat containing 7)
- CCN5 (cellular communication network factor 5)
- LOC100507487
- GABARAPL3 (GABA type A receptor associated protein like 3 (pseudogene))
- RERG (RAS like estrogen regulated growth inhibitor)
